# RHOH GTPase Cycle R-HSA-9013407

Organism: Homo sapiens
Source: Enrichr library Reactome 2022
Set type: genes taking part in a curated pathway
Resource: https://reactome.org/download-data

Genes (36):
MTR, NSFL1C, DBN1, FAM91A1, STOM, OSBPL11, ARHGDIG, ROCK2, CAV1, PKN2, NIPSNAP2, ZAP70, TUBA1B, ROCK1, SLC1A5, DBT, VAMP3, RHOH, PAK4, PKN1, BUB1B-PAK6, UACA, VCP, ARHGDIA, VANGL1,
JUP, WDR11, TMEM59, LAMTOR1, CSK, RAB7A, SLC4A7, TFRC, LCK, RALGAPA1, ARHGDIB
